nemaline myopathy 3
Xenopus tropicalis, Alliance of Genome Resources disease annotations

A nemaline myopathy that has material basis in homozygous, compound heterozygous, or heterozygous mutation in the ACTA1 gene on chromosome 1q42.

Identifier: DOID:0110927
Synonyms: autosomal dominant typical congenital myopathy 2A; congenital myopathy 2A; NEM3; NEM3 MYOPATHY, ACTIN, CONGENITAL, WITH EXCESS OF THIN MYOFILAMENTS,; nemaline myopathy 3, autosomal dominant or recessive; nemaline myopathy caused by mutation in the alpha-actin gene
Parent terms: is a autosomal recessive disease; is a nemaline myopathy
Evidence codes: IEA electronic annotation

Associated genes (2):
- MGC75582 (MGC75582, possible similarity to act2): implicated via orthology, IEA based on ACTA1 (Hsa), Acta1 (Mmu)
- acta1 (actin, alpha 1, skeletal muscle): implicated via orthology, IEA based on ACTA1 (Hsa), Acta1 (Mmu)
